microRNA set: Ube2r2
Species: Mus musculus
Database: miEAA, miRTarBase mature

microRNAs (1):
mmu-miR-181a-5p
